Organism: Homo sapiens
Source: Harmonizome dataset Klijn et al., Nat. Biotechnol., 2015 Cell Line Gene Expression Profiles
Set type: cell line
Association: gene-cell line associations by differential expression of gene across cell lines
Measurement: gene expression by RNA-seq

High expression (673):
KCNJ13, LOC100288123, GGT1, MAP3K21, FARP1, CARD10, REXO1, SLC3A1, MPC2, CMTM1, PARD3, ADAP2, MIR4745, DYNC2LI1, ITM2B, CYP4V2, MIR1292, CTNNA1, TRUB1, LOC729162, PDGFB, WDFY3, MIR3655, STAG3L3, ACMSD,
MIR1909, JADE1, ABCC4, TSPAN12, DNM2, MIR3618, AIF1L, RBPMS, WWC1, PLEKHA1, ZBED3, DPYSL3, POGLUT2, LOC100507487, CCDC157, OCIAD2, BIVM, SRGAP1, MACF1, ARHGAP26, LOC100287049, ERFE, ORC4, ATP8B3, AMACR,
PPM1B, TMPO-AS1, RPL26L1, C1QTNF3-AMACR, DBN1, PDZK1, WASHC2A, POP1, MCTP1, PLEKHA6, SMTN, SETD4, LOC730183, PAPLN, SFT2D2, CREB5, MIR1281, MIR3176, ZBTB18, UXS1, PLEKHH2, RN7SL1, UNC5CL, SPDL1, PITPNM1,
WHAMMP3, TRIM38, NDST1, CCNT2-AS1, EIF4E2, NARS1, RAB11B-AS1, BABAM2-AS1, LOC100507053, TDG, LOC732360, IMPA2, MICU1, CFAP206, LRRC75B, MAP3K5, FBXL19-AS1, HGD, RAB29, SLC35A4, RUFY1, NCS1, LOC100652925, PTPN14, ANKRD52,
NUP210L, JAK1, CXXC5, PKIB, LIAT1, MTCL1, IL20RB, GIGYF2, DZANK1, SNORC, CEACAM19, RIDA, FGFR4, CNDP2, SLC25A30, SLC16A4, CACYBP, ANKS3, ACTR3C, LOC286190, SPNS2, RTN4, UBOX5, RPP38-DT, PLCB4,
USP6, MBD5, DNAAF4, CYBA, PDLIM7, AKAP12, NUP35, COL18A1, EIF4ENIF1, CARMIL1, GGN, IQUB, HKDC1, VCAN, JPT2, CELSR1, STAG3L2, SMPDL3A, VDAC2, SLC39A8, CFAP126, CAPN15, PTPN13, ACLY, TIMM13,
MIR4746, RNF121, APOM, DIS3L2, PISD, GLYR1, KIRREL1, FLJ45513, TNFSF10, H3-5, COX10, DLG1-AS1, MIR4687, PTBP1, TLCD4-RWDD3, GPD1, LEPR, GAMT, ADM2, DRC8, SEMA6A, ALDH8A1, DISP1, PRR7-AS1, PAX8,
GAS2L3, SNORD74, ARL4C, OTUB2, BCAR1, TMEM217, GTF3C6, RGS20, TPM1, ADAT3, SPC24, SLC60A2, NFKBIZ, SNORD75, NUAK2, SLC26A1, PPP2R3A, DYNLT2, DCAF6, ALDH16A1, METTL13, MIR1306, MIR3610, AP1S3, KLF16,
RNF44, MORF4L2-AS1, CFAP221, FLNA, MPP1, UBAP2, LOC389831, PFDN1, RN7SL2, CYB5R3, LAT, PTPN3, MMAA, SMG1P1, MEGF11, SERPINF2, ATP10D, ADCY10, HSPA9, ZBED1, SGK2, MIR1229, ECHDC2, PPP2CB, CDR2,
SLC4A2, FGFR1, AMN, AP3B1, MIR632, SLC9B1, DNM1, PRICKLE1, UGCG, MIR4321, SPRED3, MTRNR2L2, WHAMM, B9D2, SMARCA5-AS1, CDC42EP1, PGRMC2, NHS, VARS1, RTCB, PATJ, CLUH, CSPP1, LOC100506562, TIPE1,
TP53BP2, TCEA1, GATD1, CAMKK1, POU5F1, RRS1, FGFRL1, POGK, RNA28S5, LOC100287944, WARS2, PFKP, AMMECR1, DDX41, LACTB2, SNX29, SH3GL1, QNG1, FGFR3, TLCD4, DIAPH3, SNORD43, RRN3P3, MTRF1L, COBLL1,
CAPN2, SIPA1L3, RTKN, BBS10, BMP2K, SPATS2L, CRYZ, MYRF, SEMA4B, SNORD77, LRRC8E, LINC02878, SP140, MAP3K1, GTF2IRD1, CD151, CDHR2, RPL23AP82, PRKX, LPP, DDA1, FANK1, MTMR10, TMEM9, SMAD3,
PAN3-AS1, EWSR1, MRPL22, CYP3A7, CEMP1, MIR636, NHP2, PRKCA, ADM5, AP2A2, TRIM41, KLHL36, ANKRD36BP1, DNAI4, TCTN2, LNP1, VPS25, TMEM80, DMTN, ASAH2B, GLIS3, ITGA3, GARIN5A, BBS1, ABCC2,
MNS1, LRRC61, CIAO2B, ADGRG6, MIR3620, OSBPL8, ACVR1, MGAT4B, KIAA0753, HSPA4L, MIR4453, SNORD55, FBXW4, LOC389906, USP47, LAPTM4B, EIF3IP1, LOC100130987, COMMD8, TEX56P, CPNE7, SEC16B, PFKFB3, CNIH4, STIM1,
GET3, NBN, FAS, SGSM2, COL4A2, PLCXD2, TICAM1, AGPAT4, HNRNPAB, SH3BP2, LRP4-AS1, STAU2, CFLAR, OBSCN, LOC440600, PHRF1, LOC100506544, FLOT2, FBXL19, DCUN1D4, TRIM56, CKS1B, ARL8A, DYNC1I2, ZNHIT6,
RABL2B, TNS1, ATE1OSP, FHOD3, ZNRF2P1, CDK10, PDGFC, MIR4461, RTL6, TCOF1, HSPE1-MOB4, MCCD1, CNKSR3, NPM1, UBAP1, MRPS10, NACC2, NDUFAF5, HSPE1, GALNT10, MAEA, NDUFS4, NOC4L, TMEM177, SIRPA,
SNRPGP15, JAG1, ADGRG1, UTRN, GTF3C5, IQCK, MIR1307, LINC00235, RPL9, GLDC, FRMD4A, SLC7A5P2, RNF4, ENTPD7, WDR1, NRAV, CSNK2A3, TPK1, TIGD5, VPS13A-AS1, LOC171391, CYP3A5, MIDN, STAT1, TPTE2P5,
ALG14, CSTPP1, NDUFB2-AS1, BIN1, TMEM63B, GPRIN1, ELFN2, MTFR1, LOC100505991, PTER, DZIP1L, METAP1, LOC652276, TMEM232, UQCRFS1, ERICH1, NDUFV2, MIR4641, GLRX3, C22orf23, PGAM1, AK2, LEPROT, RPS3A, RFX1,
PLK1, PLRG1, UBXN6, ENO4, TMCO1, GLIS2, UBA6-DT, RAB11FIP3, CNPPD1, TSPAN18, UCK2, RBCK1, AQP1, RIPOR1, FMNL2, CCDC61, TRAM1, LNPEP, STX18, PRELID1, WASH3P, EFNA2, PRR22, MIR4690, MYO1E,
CRLS1, RAB36, ABR, CLCF1, TCF25, PREPL, RAB11FIP5, CIB1, TMEM183A, HNRNPM, DOHH, POLR2E, MRPL15, NACA2, MIR4442, PALM, PDCL3, IL32, WDR91, MPZL1, ADH5, COL27A1, IL18BP, MICAL3, SPEF1,
CDKN2AIP, NOP16, ELOVL7, SNRPE, SPNS1, ENY2, SPOCK1, AP2M1, SH3BP5L, C8orf44, TCF12, SLC30A1, ATP9B, SMOX, CA12, SMG7-AS1, TIMM21, LMAN2, MIR639, TTC28, RPL13P5, TCTN1, WASHC4, TSGA13, H1-10-AS1,
UTP25, HNRNPA1, LOC100130172, DPCD, LRCH1, PACSIN2, GSTCD, LOC401127, BBS12, TNFRSF12A, LOC145694, S100A3, ST7L, C1orf220, DHCR24, MIR3614, DGCR8, WWC2, SNTB1, MIR4749, SLC75A1, ARAP1-AS2, FUS, MIPEP, PIP4K2A,
FAT1, PVR, ATP5F1C, JRK, LRFN4, SUFU, ATXN1L, PMM2, ASAP2, ADCY5, SDCCAG8, MGRN1, IK, TFB2M, EIF5A, BAIAP2-DT, WWTR1, SNORD88B, HEMK2, SHMT1, SMAD7, FBXW9, MIR3652, NEXN-AS1, GOT1,
IRX5, MTRNR2L1, SLC35F6, C9orf163, GLYCTK, PFDN2, PILRB, HNRNPL, LRP4, HARS2, CCDC50, ENO1-AS1, PVRIG, LAMTOR5, ANXA4, CLYBL, CCDC30, PWWP2A, ITGB1, AXIN1, RANGAP1, S100A1, SDHC, ELMOD2, SLC38A1,
MT-ATP8, COQ7, HARS1, PBLD, FOXP4, PRKAR1B, BEND3P3, ARHGAP24, PPRC1, AMDHD2, MYH9, TRIM44, XKR9, MCU, SAFB2, GAR1, CLU, CES2, DCBLD2, CGNL1, MAP2K7, PLK2, CISD2, SNX9, ADGRA3,
WDR4, PES1, NUDT9, ARHGAP1, DECR2, EPS8L2, SVIL, KIN, THAP4, RPL7, IMMP2L, NR1H2, TPSG1, CTXN1, MCAT, AFF1, FRMD8, LYG1, NACC1, DNAJB7, VCL, ASB1, CYTH2, ZFYVE27, CLDN1,
HNF1A, ADAMTS7, DYRK1B, RBKS, HSP90AB3P, ZNF281, RCN1, MIR4741, PHLDB1, MIR3916, ABHD17A, COX20, RAB2A, ZNF205-AS1, TGFA, SNORD139, COQ9, IPO9, NDUFA2, MIR3605, UBALD1, UGDH, AMH

Low expression (736):
DPF2, VHL, HIF1A, ARHGEF19, SSU72, FOXN3-AS1, ATG2B, ZNF221, TMED10, PPP2R5C, PRRT1, CHAD, FANCM, SCPEP1, SNORD50A, GPAT2, SPACDR, SLC7A5P1, ZNF510, TEX14, PRRT3, HTR7P1, NR4A1, TTC21A, ZNF774,
GCSAM, FBXO42, ARCN1, SNX15, TOX4, SCFD1, ZNF426, SNX30, CEP85, GFOD1, RCOR1, DGKA, RPS10P7, FAM234B, TRAPPC6B, VPS13D, ZMYND10, CD4, LOC100049716, TNK2, PDE4DIP, MAMSTR, LOXL3, ANGEL1, RAF1,
ANKRD65, NCKIPSD, PPT2, DHRS4L1, ZBTB25, KCTD6, FAM43A, RTRAF, SNX18, ZNF563, HDAC5, MYD88, SCRN1, RPA2, SRP54, GJA9, ZBTB1, TMC3, CEP295, SH3BP1, LOC100507002, DNAH3, KIAA2013, PPP2R1B, SEPTIN4,
KAZALD1, DLG2, HEATR5A, GMPR, CACNA2D2, APOC1, GORASP1, CCDC126, DCXR, PPT2-EGFL8, TRIM46, DDX24, HOXB3, HIPK1, ACSF2, DNAJC16, LZIC, TBX6, MAX, GCAT, SLC25A33, ZNF616, ITPK1, GOLGA5, EMC1,
SETD5, RPL36AL, VMA22, MGAT2, RNF24, TINF2, TMEM45B, HSPA6, VESTAR, ZMYND12, DNASE2, ZBTB48, RPP25, IFI30, NR4A3, LINC01128, ATL1, CNKSR1, ACAP2, PPP1R8, SAV1, NBPF3, FAM151A, NIPAL3, EPHB3,
TCAF2, TIRAP, AZI2, BCL2A1, RAB8B, ELOA, LIN7B, ABHD1, HSD17B6, ERO1A, PRDM2, LINC01816, CIPC, STARD5, MPI, ZNF436, FAM220A, DDI2, DNAH11, CPSF2, STX12, ACOT11, MAPK11, SLC15A2, SNX1,
SOS2, MYO1G, H1-0, CHD8, MIR3911, ZNF562, FBXO45, HCST, LOC100130428, CAMLG, SNW1, SEC13, PITHD1, SYNE3, ABHD14A, GID8, PRKAR2A-AS1, TMEM25, CELSR3, HERC3, S1PR2, CLIC2, DUSP11, NPRL2, CSRP1,
CTSF, NPAS1, NEMF, UBE4A, SPATA7, C2CD2L, CORO1A, CDCA7L, PDE4C, CCNY, ICAM5, SIDT2, KTN1-AS1, ZNF211, ZNF432, UBP1, RBAKDN, NPAT, LYPD3, CDH26, MRPL20, EPOR, WDTC1, MAGI2, ALMS1P1,
TEX2, TXNDC16, AUNIP, USP28, BCL2L2-PABPN1, SH2D3C, GRHL3, CENATAC, PXK, IDH1-AS1, C14orf119, CATIP, NR4A2, SH3PXD2A, MKRN2, MGARP, SOCS1, ST7-OT4, LOC100293044, C11orf71, MAPK3, KLHL7, SYT2, CNIH1, FBXO33,
PRCP, ZNF812P, AGAP2, COL9A3, SLC25A38, UBE2L6, CWF19L2, KDM1A, SLC29A2, ZNF888, CCDC90B, SC5D, PARP2, CFAP96, ERG28, CBR3-AS1, DCPS, CAPN7, MUC4, FCMR, ZFP69, FBXO34, PSMA3, RPL32, AP4S1,
ATRIP, MAST4, RCN2, STXBP1, ZNF816, ELAPOR2, KIAA0586, MTMR4, FMO5, CUL5, IFT46, USP48, OXSR1, KIF15, PUS3, STEAP1, GLRX5, SRPRA, LINC00847, COL9A2, SLC25A36, AGAP2-AS1, HECTD1, TNFRSF18, PRDX2,
MAPK1IP1L, NEK4, STPG1, PHLDB3, LOC338667, LOC642441, SKIDA1, MARK3, RPEL1, TMEM135, LRRC34, TMEM38A, LTBP4, EXOC5, MAD2L2, SENP5, DHRS4L2, SLC6A9, CHN2, YY1AP1, FHAD1, IL12RB2, ALG1L2, TOB1, PDK3,
PPM1K, ZNF709, PBX4, FAM76A, GPR68, PCF11, DRC1, ZNF846, SERPINI1, STKLD1, CD9, KIF5A, TMEM87B, ABCA5, ACKR2, PABPN1, TATDN2, KCNAB2, RCAN3, SLC7A8, LOC100507547, KLHL28, TBX1, CCDC181, EEIG2,
RAD51B, AMZ2P1, ZNF320, OVOL3, ANKRD37, C3orf52, FUCA1, BAHCC1, ABHD6, DDX6, RAET1G, ZNF836, CORO2A, ELOA-AS1, LOC100506985, TAOK3, FBXO6, KLC1, ZNF816-ZNF321P, ATP23, SENP2, AREL1, LIN52, STT3B, RPL11,
LOC100652768, NAGA, NAA80, UBE2Q1, LOC100506870, SOWAHD, PPP4R3A, PTPRB, HYOU1, CBR3, EGFL8, NEDD8, ITGA9, ZPR1, FDX1, ARL8B, PPP1R3E, SLC11A1, CCNK, SETD2, TYW1B, MTOR, CWC15, PPM1N, ARID4A,
FUT8, DPAGT1, ZBTB21, WRNIP1, POC1B, ARG2, STK17B, MBIP, GSTP1, RUBCN, TMEM126B, GOLGA4, TFR2, MED6, UBAC2-AS1, ZNF410, STMN1, NARF, OPRL1, CEP104, GLT8D1, DTD2, AK1, FBXO2, CDKN3,
DGKE, ZNF321P, NENF, PRKAB2, DDOST, SOCS4, PLEKHA8, AGFG2, CREB3L2, GPHRA, KLHDC8B, SEMA3A, CEP57, DCUN1D5, HOXB7, ABCB6, CD72, BDH1, NEDD8-MDP1, ACTR10, NDUFAF3, EXOC3-AS1, CHORDC1, ATP6V1A, HCFC2,
SEL1L, IFI27L2, ZHX1, EIF1B, H2BC21, PORCN, DCP1B, SLC44A2, CCDC15, PIGH, SARM1, TMEM126A, LRFN3, MIS18BP1, ICMT-DT, MAST1, FGFR1OP2, RLF, H2BC13, KHNYN, HIKESHI, SUPT16H, PLXDC1, GUCY2C, ZFP69B,
PPP2R5E, MEST, PPT1, STYX, ZNF296, THYN1, PBRM1, PREP, HYAL3, SMAP2, KIF5B, SMUG1, PIGV, PXMP4, GMPR2, VCF1, EI24, MORN3, FANCE, CILK1, SPATA31H1, CDC42, TESK2, MGA, SRGAP3,
WRAP73, COL16A1, TBC1D12, STAT5A, PDIK1L, PELI2, TRIP11, EXOSC10, SMIM3, H2BC11, SIK2, AKT1, AIFM3, MIR1226, THUMPD3, TSPAN13, ACRBP, C9orf78, RAB30, TASOR, HMGN2P46, TINCR, LOC646999, ZNF445, ZNF266,
MTFR1L, EED, L2HGDH, EXD2, SIRT2, DTX3, POLB, PGD, GK5, BNIPL, DHRS2, ZNF106, PPP1R36, AGMAT, OXCT1, DDHD1, DFFB, RPS6KA1, SRSF8, WDR20, STK38L, CCDC174, DCAF5, ZNF433, ZNF615,
OXA1L, PPP2R3C, TMEM266, SNORD4B, SLC46A1, HEATR4, FAM177A1, ZFYVE1, NFATC3, EFNA3, RPP30, HMBS, ATP5MG, SDHB, GLCE, SH2D2A, PRORP, LOC643387, MYCBP2, H2BC17, MAP4K1, H2AC17, N4BP1, ZW10, ZC3H14,
KTN1, SEC22C, GRK2, MIMS2, NDUFA6-DT, CINP, DHDDS, FBXO41, STARD10, MYO1D, GNL1, FOXN2, EXO5, PPIP5K1, TENT5C, ACAA2, TMEM40, RPLP0P2, SLC17A7, ATP6V0E2-AS1, CPEB4, PRMT5-AS1, PRDM1, ZNF302, NUCB2,
SLC9A1, CROCC, SLC39A9, EIF2S1, RAB2B, PNRC2, ZNF483, VIPR1, PFKFB2, EAF1, BRAF, SLC50A1, DENND2C, PRPSAP1, IP6K2, ARF4, SACM1L, LIPE, TDP1, MMP19, GCH1, ANAPC5, SLC8A2, SLC2A3, SEMA4A,
RHOBTB3, RAP2B, UBR2, PAPOLA, YLPM1, YY1, KIF3A, MST1R, THEMIS2, CASP9, ST3GAL4, MANF, TTC39B, PIP4P1, UBR7, CEP70, LDHD, SFMBT1, RNF214, NDUFB1, EYA3, GDAP1, MIR3682, ZNF844, BUD13,
TMEM123, PRKCH, SPOCK2, PEDS1, CCSAP, KLHL35, CHP1, ALDH6A1, TRAFD1, CCP110, TENT5A, MBOAT1, SKI, TPRG1L, LINC00933, ZNF284, POLR2J3, SLC25A42, ARIH2, INO80B, MBNL3, LRRC74BNL, EFCAB10, P2RX4, DIS3L,
ZFYVE26, INPP5F, RANBP9, ZNF233, RDH11, ARHGAP5, PLEKHM2, METTL3, DPF1, ALKBH1, RNF113A, AVPI1, EAPP, FBLIM1, NKIRAS1, NSF, BRSK1, MOSPD1, SEC22A, CGRRF1, LOC100506321, SLC25A20, TIMM9, ZNF566, GPNMB,
PSME2, GEMIN2, RAC3, LIMD1-AS1, IKZF4, CLASP2, HP1BP3, RNF115, SLC8B1, VPS26B, CFAP251, RAB30-DT, SUGT1P3, MAP1LC3A, DAAM1, P2RX5, CYBRD1, LOC148413, FZD3, RHOA, LYSMD3, ERN1, APH1B, SLC16A14, LOC100134822,
GSDMB, UBE2E1, AKR7L, PDCD6IP, GOPC, LDLRAP1, SUSD2, ATXN3, HNRNPLL, IGF2BP1, KCNK6, ZNF93, KLHL41, PPP3R1, FAM171B, TIMM8B, TMX1, NYAP1, OSBP2, DCAF11, SPCS1, ANKRD28, RAPGEF4, PINK1, RBSN,
SNORA29, TCAIM, OSTF1, ASTE1, GHRLOS, POMGNT2, TSEN54, PDE12, STIMATE, BAG4, TNK2-AS1

Gene set: 769-P
